# YY1 (part 3 of 4)

Organism: Homo sapiens
Source: Harmonizome dataset MotifMap Predicted Transcription Factor Targets
Set type: transcription factor
Association: target gene-transcription factor associations predicted using known transcription factor binding site motifs
Measurement: association by computational motif search

YY1 transcription factor. YY1 is a ubiquitously distributed transcription factor belonging to the GLI-Kruppel class of zinc finger proteins. The protein is involved in repressing and activating a diverse number of promoters. YY1 may direct histone deacetylases and histone acetyltransferases to a promoter in order to activate or repress the promoter, thus implicating histone modification in the function of YY1. [provided by RefSeq, Jul 2008] (NCBI Entrez Gene Database, 7528)

Genes, continued:
TRAPPC14, GPD2, CCDC26, SNORD113-9, IFT25, ARL6IP1, KIF4A, OR52N1, FAM234B, KIF9, FGF11, SNORD15B, LINC00635, MED15, CCDC51, PPIAP30, GAS2, OPHN1, SIRPB1, FOXE3, MIR4514, SNORA36B, EXOC6, KIAA1586, NDUFV1,
NAA10, C20orf96, ATP5PF, LOC100506083, SLAMF6, CLDN2, BHLHE40-AS1, NDUFA9, LANCL2, MIRLET7A2, CLK3, RIOK2, NUDT11, GALNT14, CYP8B1, CCNK, AP3S2, HERC2, STK4, LYPD6, ELAPOR1, EMC10, TCP11, ATP10A, KCNC4,
CBR4, CABP1, GALNT12, CYP19A1, REG4, MAGEA4, AKNAD1, DNAJC8, ENPP2, ROPN1L-AS1, NUBPL, DEF8, MYO9B, FAM53C, CYB5R4, FAM181A, GSPT2, ARAP1, NELFCD, LRRC23, MTRF1, MAMDC4, PDE4A, MLX, SH2D3C,
HCN3, CSNK1A1P1, CALCR, NECTIN2, ATF7IP2, ADRB3, KRTDAP, RNF139, GBGT1, SNAP29, NRN1, SETD1A, PMPCB, EGR4, SLC41A3, OPN5, PPM1N, REST, KANSL1L, MYOCD, ABCD4, ATRN, SIAE, S100A12, CNOT2,
JRKL-AS1, APIP, GALNT3, SPATS2L, HOTAIRM1, SNX1, MIR384, DCTN1-AS1, RAMP2, CDH3, PLEKHA7, PLSCR1, COLGALT2, ICA1, GRIA2, NDRG4, ALOXE3, CABLES2, NPBWR1, COX4I2, RAD52, RPH3A, MAP3K12, CASP4, HOXB3,
METTL6, LOC284009, GNAT1, AVL9, RNASE3, SCGB1A1, LOC100129148, TASP1, LPAR4, SQOR, MMUT, KHDC3L, FGF8, GCH1, SERP2, DRAM1, RSAD1, PPFIA4, KRT2, RUFY1, CLCN3, FKBPL, IRX6, LOC100506124, LIPA,
SLC2A8, AP1B1, MAPK7, MED14, NDUFS2, RNF113A, CHURC1, MSANTD1, C11orf87, CAMTA1, MRM2, SETBP1, GNG8, DDX50, RPL10A, CYP1A1, SURF1, RING1, SKOR2, LYPD1, RBL2, PRAM1, DYNC1LI2, GPSM1, GEMIN4,
FKSG29, MIR4499, LINC00693, ARID5A, LLGL2, LY86-AS1, STX7, MRPL23-AS1, SLC8A3, DBH, OMG, SREBF1, CTXN3, DLG1, PGRMC2, MFNG, PLCB1, PAH, ITGA10, CSDC2, CDC6, AIF1L, SLC16A7, MAD2L2, DGCR2,
FIP1L1, ABLIM2, FILIP1, FAM86C2P, SYT11, MGAM, MIR3692, ATF3, CDK19, MIR212, SNHG11, CRLF1, GBA3, PEX11G, LOC100507389, CYFIP2, FBXO40, AQP7, INHA, HOXD3, SLC39A13, RAD54L2, MIR3911, NCS1, NR1D1,
MIR3621, SLC23A2, HMGCR, SCML2, SASH3, C1orf226, SLCO2A1, PPP1R2C, RASA1, CIMAP1C, MATCAP1, MIR676, ARMH3, P4HA3, DCAF15, LINC00673, CCDC160, FNTA, BHLHE41, TCF19, MIR621, EFCAB6, FOXP3, HOXA9, CXCL13,
TBC1D16, NAGLU, MORF4L1, ATP6V1E2, BRF1, TESC, GSC2, NPRL2, MIR4777, SEMA4D, SLC18A2, RASGRF1, PRICKLE2-AS3, KCNK12, MRPS18A, ACOT12, PFDN1, CXCL10, OSCP1, AKR1C8, NPPA-AS1, SOX2-OT, SLC10A3, LINC02907, PDIK1L,
SLC7A13, AKAP6, SPTLC3, CA12, DORIP1, BCL9, DYNLT3, FNDC1, ATMIN, C2orf69, OSMR, FUT6, PRSS58, SNAI3, CD33, ADGRA2, LCE1A, CACTIN, IFIT3, CUL4A, MS4A8, NXF1, C10orf90, PALLD, DCUN1D5,
PFDN6, ABI2, ITGAX, FAM199X, SNORD41, RAD9B, CDH2, MIR5704, ADAMTS7, CACNA1A, PRSS8, EIF4EBP2, ACSM5, GGNBP1, CHKB-CPT1B, MIR4299, PRPF40B, SNX33, SLC30A2, LAMB1, CATSPER2, ABCF2, CYP26C1, BPIFB1, S100A1,
GRIN1, AHCY, LINC00636, CHRND, BTG1, CLU, MLXIP, ASTN1, NT5DC1, CARMN, ACVR1C, SPEG, ARL8B, NUDT21, SPOP, BHMT, TFAP2B, KCTD14, LOC100132078, LINC00857, GPN2, COL9A3, CARS2, STYXL1, SCGB2A2,
P2RX1, MIR448, SLC6A8, ANKRD2, PRKAG1, PRR11, CACNG3, RANBP17, FLRT3, PHYHIP, HOMER3, NGFR, OR14J1, SPINDOC, SNTN, TLE5, NPTX2, SLC30A7, NPSR1, BCKDHA, NXT1, PPARGC1B, CORO7-PAM16, TRMO, LINC00838,
OR1S2, CPSF4L, DISP1, PPEF1, MXRA8, LRRN3, IL38, TBP, NTRK1, MIR661, DLGAP1-AS5, KRT16, SLC1A4, LINC00324, PSMB9, S100A7, CEP41, ATP5PO, LOC100652824, NRCAM, PIGN, LINC00904, LECT2, OGA, ANKMY1,
SCG2, LELP1, JCAD, CBY3, RAG1, PPP5D1P, SNORD109B, ACTR2, IL21, FAM50A, CPVL, DLK2, HTR3E, LINC00312, RASA4B, CLEC18A, IRAG1, PVALEF, GLI1, MIR1911, HLA-DMB, TCF7, ATP13A3-DT, NR2C2AP, MLLT6,
SIAH1, CLUH, C1QTNF2, KIN, HMGB4, ARL6IP4, IL18R1, DENND5A, SPSB4, SNORA71D, MIR4638, GRB14, PDZRN4, SNX20, MSTO2P, MIR3919, KRT83, POLDIP2, BOC, CA13, LZIC, CDC25C, SMO, FAM53B, MIR4733,
ACP1, MTNAP1, SLMAP, PTS, TCFL5, MACIR, INPP5B, GADD45GIP1, CDK13, MIR300, MIR4290, ANXA4, MRM3, GPR82, ATXN1L, DRC7, NDN, PDCD10, KPNB1, PER1, MIR5193, LRFN4, FBXL5, GEMIN7, NDUFB2-AS1,
NCK2, CHST4, DNM2, GAREM1, CLDN10, MTX1, SAMD12, CRYBG1, MMACHC, ADAMTS3, FNTB, SETD7, EFL1, MEST, DMBT1, ARL10, MTO1, RAB3IP, GRB10, SLC25A44, BRIX1, MIR5187, STX17, MORF4L2-AS1, SREK1IP1,
INO80C, NOP2, C17orf78, PCDH15, DEFB115, IGLL5, SYCN, MIR4672, RAB37, EFNA1, MAN1A2, LYPLA1, BOLA3-DT, NCOA6, PSMF1, SLC41A2, COL2A1, LOC100507547, LARP1, ASAP3, RUNX1, AP3B1, CCAT1, MIR1260B, MIR105-2,
RBM3, ABCA8, FKBP1A-SDCBP2, LCN1, OSR1, C18orf54, NUF2, SPRED2, NCR2, JAG1, SNORA67, L3MBTL3, MRPL47, LINC00359, RBM25, RASA2, NPLOC4, TCF3, FBLN2, CYRIA, ABCB6, CACNG2, MUS81, FCN2, OR10V2P,
KLHL35, RPL10L, CDKL5, FTSJ1, MRFAP1L1, MIR5010, NALF1, MIR5581, TCL1A, PMP22, MIR744, PRICKLE3, KREMEN1, ARRDC3-AS1, MYBPC2, GYG2, GPR176, SERPINA12, SFXN5, PGLYRP3, MIR1262, FAM149B1, FAM221B, CNTNAP5, MVD,
IRF5, APOA1, KLHL23, GRK5, CCR6, FSD2, KRABD4, NT5DC2, CBLB, MOK, DKFZp451B082, NAGPA, RBM4, MIMT1, PABPC4L, ESF1, HMGN3, CHERP, MIOX, RPGR, RASSF8, RMND1, LINC00485, ATCAY, SLC5A11,
LIMK2, C9orf72, SPHAR, PRR5L, ARHGEF9, CCDC33, MIR487A, NALCN, PAPSS1, MTMR3, CRB1, ANKRD11, MIR125B1, CEP85L, CNTN4, MIR34B, CCDC137, SLC27A4, TBC1D21, SEL1L, PLA2G2E, MEG3, SUMF1, GAD1, ELP6,
ERVK13-1, MIR4442, CTCFL, SPIN4, ALOX12, RPS6KA4, MIR4508, SYCE2, COL20A1, CORO7, NLK, RPL26L1, CPD, PROK1, CHD9, ARAF, SNAP25-AS1, SPCS3, NPHP1, PCP4L1, ATP2C2, PLBD2, C2, NAA25, SLC27A2,
FSCN2, DRG2, RAD23A, KCNJ15, KLHDC8A, GRIN3A, PTPRVP, BCHE, MIR604, ORC3, MIR4470, LPP, GGT5, AIRE, CALML6, LINC00331, GSTM2, GZF1, AMMECR1, ERP27, SMPD1, SPRY3, ERRFI1, RIPK3, LRRC4B,
LINC00092, CWH43, SHANK2, FNDC10, DIDO1, CROT, ALKBH6, ARV1, TAS2R4, HMGXB3, RLN3, DMC1, ATP2B2, RPL18A, CIMIP1, NRARP, KCNK2, HLF, EGFLAM-AS2, MIR208A, PDZD7, FAM110D, ACOT9, MCM5, MFSD6,
PAM16, STAG3L3, PIR, NELFA, EIF4EBP1, MYF5, GTSE1, CDC20B, SLC39A14, CRYBB2P1, ODF1, CKAP2L, BCAM, PCDHB11, BSX, EMC8, HINT2, SLC25A10, SRGAP3-AS3, RPLP0, MBOAT2, LOC100130744, CCT3, ADGRB3, C12orf76,
ATP11B, HUWE1, SAR1B, IL1R1, ESR1, NFATC3, MSR1, MIR4322, RNFT2, ADGRF4, SP140, FNDC3B, ATF5, ABHD12B, GPR84, NPFFR1, CPLX4, PPFIBP1, BBS9, SLC10A1, HSD17B7, IFNK, TAC1, ARHGAP6, LRCH4,
COL23A1, OR13J1, ENTPD7, CRHBP, OR2G2, FDFT1, ST14, DLEU7, MS4A5, KRTAP11-1, NCBP3, LDHA, ST8SIA6, ASCL5, SLC22A5, EXOSC1, BANK1, STX12, RAB11FIP1, PSMC6, PSMB3, RNF170, MDK, GALE, HPCA,
FAM131A, INO80B-WBP1, SRA1, MIR657, COMMD9, CAPN8, RBX1, ANAPC15, GABRA3, CLPSL2, FCRL6, ADRM1, OR5AP2, OR1L8, OR2AG1, MMS19, AP2A2, DDX11L11, LIG1, H2BC26, FYB1, HCRTR1, STX1A, TSLIG3A, SEPT5-GP1BB,
KRT42P, PEAK1, DUSP9, PGBD1, SLAIN2, PFN3, PDE9A, KIRREL1, PDLIM3, ALCAM, KRAS, FXYD3, MIR128-1, RTP1, GLYCAM1, NLRC3, EDA, MIR200A, CCL26, STK38L, SYTL1, SSR3, MIR3142, COA3, ACP6,
CUX2, SHOX2, SAG, CIRBP, PPP1R1C, C11orf71, HMG20B, CYP2S1, MIR99A, FXYD7, TCEA2, ENTPD4, POMT2, COL1A2, PTPRM, FBLN5, PRRC1, MIR3152, MIR1538, AQP6, DDX55, FOXB2, MIR4656, DUSP22, MAPK13,
FGFR3, EXD3, ST8SIA5, EVA1C, IQGAP2, MIR583, ANKS1A, SELENOP, MRPL52, NAB1, BTN1A1, RBM22, ALG6, ABHD6, MCM9, EMP1, POLN, UQCC5, FYCO1, BPIFB4, MIR5093, TFAP2E, LCN8, RALGAPA2, DERL3,
GLYCTK, KDM4B, BAIAP2L1, IGFLR1, POC5, HRC, NLGN1, LIFR, PRKRIP1, CTNNB1, TMEM273, MAP3K14-AS1, CFAP77, DKK2, KLHL40, DHX40, KCNE5, COPS6, FFAR4, NAE1, DDX19B, NHSL2, OR10A5, OR6C4, SNORD27,
DBP, GABRP, CCDC136, CLEC4G, PSMA3, DDX21, IL19, IL36R, LAMP5, H2AC2P, PPP1R2, KRTAP21-3, MIR4775, H2BC1, RDH10, FLJ44635, CSTL1, PLA2R1, MIR4665, MIR5688, SKA1, RNASEL, PPP1R10, CDK10, HHEX,
PHTF1, DLGAP5, LINC00326, RDM1, LOC100631378, LOC100132111, RRBP1, MIR1297, ATG4B, SDK1, STK4-DT, COMMD8, KLHL22, RBM23, RIC3, ARMS2, CMA1, PKNOX2, KLHL15, SART3, CUL2, KANK1, KRT39, LCE3D, PLAA,
IMPA2, STARD8, MED6, CSRP2, MIR3649, IL23A, PTPN22, CRYL1, PCLO, FBXW11, ALDH8A1, CALHM2, LOC646736, ADTRP, CLEC2L, BPNT2, NECAB2, GIMAP1-GIMAP5, CERS5, PNPO, PCOLCE-AS1, FAM120A, REG1B, PRR5, IGSF9B,
SLC1A7, CFAP299, HERC2P3, EXD2, ESR2, MACC1-AS1, RPL8, ECH1, FGF1, NKTR, RNF183, RPS19BP1, S100A6, RAET1E, ADCYAP1R1, LCK, FYN, FBP1, MAPK4, FFAR3, ACAD8, CCNE2, CYP2C19, FRMD6-AS2, SSBP1,
CCDC196, HSD17B12, C6orf89, BCAS1, MED27, SLC41A1, MYO1A, SPPL2B, RNF157-AS1, TAF7L, KLHL21, COX14, PON2, PTBP3, SNHG15, KCTD15, KPLCE, INTS4, LINC00244, RALA, LOC100506834, NOC2L, NPHS2, MIR19B1, MGST3,
RNASE8, ARHGEF17, BEST1, KLHL34, MIR659, CALM3, CPSF1, MIR4655, MTMR10, DNAJC27-AS1, SLC13A4, CPNE6, POLR1D, DRC3, RBP5, NTMT1, ACSL4, RPGRIP1L, FSTL5, DMPK, KLHDC10, A2ML1, HSPA14, NTRK3-AS1, GPATCH2,
MIR618, SIX5, PSKH1, COMT, LOC157273, GSTT1, IL24, GPX3, DICER1, FDXR, NOTCH1, SLC35E2B, RASGEF1C, NCSTN, WASHC5, ALAS2, SPIN2B, AGO2, TEX35, CDK5RAP1, PANK4, SV2C, LOC644145, HDAC6, PCNP,
ACSM2B, IL20RA, KAT2A, SPACA4, SERPINB11, PLPP1, HAPSTR1, SYTL3, MIR3126, CALB2, ADGRF2P, ADAM20P1, LMO4, LPCAT1, ASCC3, HOXC10, MIR641, AGTR2, KRTAP17-1, KLK11, IFT52, NAPSB, METRNL, OSBPL6, DMRTB1,
CSF3, MIF, HOXA4, OR6A2, KRTAP26-1, C8orf44, APOC1P1, KCNMA1, RMND5A, RC3H1, IL1RN, TSLIG3B, PLD2, C3orf85, SOCS7, FBXO44, SH3BGRL3, NPL, MIR4713, ARMC3, LRFN3, PLEKHG2, NUTM1, ACD, MARVELD1,
BNIP3L, PLD4, KLF3, PRKAA2, TCTA, PADI6, GPR173, NHERF1, SLC25A53, GLO1, ANKRD16, SEMA6D, HKDC1, MFGE8, KIF6, CHAC1, RPL23AP32, KCNU1, ELOVL7, OR1I1, ARHGAP30, RASD1, CPB2-AS1, SNORD25, KIF18A,
SNORD117, ASIC5, LOC283692, TCTN1, FER1L5, MIR3646, HIP1, POLRMT, SMIM45, MTARC2, PAX2, TEX36, SZT2, GRK7, CHIC2, ADAMTS14, MCRS1, MIR320B1, LINC00668, LMTK2, MIR124-3, LINC00424, ANXA1, SLC5A6, MIR4634,
ISYNA1, RNASE6, DCTD, PDCD4, RPS18, PARP10, CCDC74B, SLC25A39, LPAL2, CLTCL1, ADAMTS20, QSOX1, ADSS2, PLEKHS1, PDIA3, MIR4446, AMMECR1L, STIM1, RAB3IL1, HOXA11-AS, DGAT2L6, PELO, KRTAP19-3, FAM186B, MYBPC3,
CRYGN, SPRED1, DDX39A, PLEKHM1, CWC25, MUSTN1, ANKRD20A11P, FBXW7, DUOXA1, SUN1, GARIN1B, TAX1BP3, KLHL38, DAZAP2, SYDE2, GPR85, PEX5, FAT3, ARHGEF18, MIR4523, TFF3, HES1, CLN6, ALDH1A2, SLC35D1,
MSH4, INSIG2, FGD3, PHF2, PPIG, MIR1246, SLC2A9, PPM1G, NIPAL3, OTOA, PAG1, GEMIN5, IKZF4, FEZ1, LOC645752, EPS8L2, ALDOB, DSG1, FABP6, SRCIN1, GOLPH3, SPATS2, SLC14A1, SNCA, AGPAT5,
GALNT7, SMTN, MIR3127, FRK, RIPOR3, ETFA, LMO7, MAGEB1, MTA2, ASIC4, RAB5IF, GRID1, FBXL17, KIAA0894, APCDD1, GRID2, PAK3, BICDL2, HGF, SOAT2, LOC100996669, PPIL4, STYXL2, MIR548F1, ABCC4,
MIR4436A, STEAP2, EEIG2, SPRN, GFER, PGBP, GALR2, FLNA, GLA, LRRC3C, MIR147A, B3GNT2, CCDC172, SSPN, MPZL2, PSPN, MIR548F3, ATP1B1, PHF14, LINC01618, POPDC3, COPS5, TARP, RHOXF2B, MIR5699,
DACH2, SCAF1, SLC2A13, DACT1, ABCA3, CFP, SLC46A1, PGM1, MCMBP, MAP2K4, NACAD, CBX8, MGRN1, MLST8, POGZ, BCAR1, MPHOSPH8, GORASP2, CARMIL1, CARD18, FAM169A, DUSP21, LHFPL3, NR1H3, EMILIN1,
CEP350, FAM169BP, UQCC6, RILP, SNORA64, PADI1, CCDC159, ARNT, CADM2, NCDN, JAKMIP1, PCDHB3, SMPD4, MAPK10, TDRP, ACACB, LOC646903, BZW2, GSEC, PLAGL2, LOC339975, MIR3197, CD27, DENND3, MAST4,
FKBP1B, TEX13B, OXTR, ARL5A, LTAP1, DLG1-AS1, MTMR2, CSRNP1, OR4D5, IGHMBP2, LOC100506085, POLR3D, MIR4289, DOT1L, ETHE1, CCDC174, NRDE2, RAB4B, OTOP3, SDHA, OR5P2, CIMIP2B, MICU3, PECR, ERC2-IT1,
AKAIN1, CNOT9, HAS3, STOX2, FKBP4, ADAM17, FTHL18P, PKIA, KIAA0586, MT1DP, FMO4, PMS1, PPIL6, DCUN1D3, MIR718, PTPRZ1, FEM1A, SPSB2, MIR514B, GABRB1, RPS24, TEX101, CENATAC, PHF7, SNORA75,
GLDC, FANK1, ANKRD12, MIER1, AGPAT4, BEAN1, NELL1, STK10, MAP3K7CL, LARP6, AMBRA1, HSPBAP1, NRAV, CCDC24, SNCG, RALYL, RFX2, RGP1, FXYD6-FXYD2, DCAF12L2, CLIP2, MALSU1, CBARP, INTS7, BARX2,
MISO1, HIC2, HPS4, MS4A14, RPS11, FBXL19-AS1, CTDSP1, SOX2, ACVRL1, NHSL1, RAB41, CHMP4A, ANKS6, EDIL3, GABRB3, SDK2, MARCHF6, ADRA1D, DYNLRB2, IP6K3, PPM1L, KLHDC8B, SSBP3, MRPL12, RBFOX1,
OR9A2, COL28A1, SAMD15, FIMP1, IFNL2, LMX1B, ANAPC2, STPG3, GNE, SLC37A2, CHAC2, LINC00526, ATP2B4, CLCNKB, DHX8, FMO1, KCNT1, CORO1C, LINC00898, HDLBP, RIF1, SGIP1, SPP1, BFSP2, DES,
DRC11, ADISSP, GDNF, LOC101559451, PPY, COL8A1, HTATSF1, RNF167, FRYL, TAFA3, RTN2, IGF1, GNAQ, IGHE, EID3, FSAF1, LINC02875, AMPD3, CNNM3, IRAG2, SAAL1, DOK6, MATCAP2, MAZ, OFD1,
PIWIL4, BRPF3, MIR218-2, DGLUCY, SNX17, ERBIN, ABCA12, GOLGA2, H1-10, LMBR1L, LARS2, LIN28B, ALG1, STYX, TSPOAP1, HSD11B1, COBLL1, MLLT11, SNORD56B, LOC100505912, SNORA37, SDC4, NFKBIL1, DTX3, EXT1,
RCN1, GRM7, NRK, CSN3, LOC284023, IGF2BP2-AS1, CBFA2T2, C15orf62, CRNN, SNORD15A, SCARNA10, NAV3, ERI3, STT3B, CHRM4, METAP1D, MIR759, MTMR1, MYO5A, C6orf118, DLG4, PLEKHA3, MED23, CYMP, CD47,
MIDN, TEAD3, LOC400548, STMN3, FUT2BP, LNPEP, ACBD4, KBTBD7, OR2V1, ARRDC4, LIMD1, RELT, MIR181A1HG, CNTFR, CYCS, TDG, MATN1, SNAPC5, IGDCC4, RRH, ELMO1, SCGB2A1, SNORD31, CAMSAP2, PKD1,
ST7-OT4, SNRK, SYK, SIRT6, PIN1, SOX8, MIR1289-2, OTUD6B, SMOC1, FOXI3, SPECC1, NAPEPLD, CIMIP2A, LPIN2, PARVB, MLH1, CFAP100, CRTAC1, NOA1, RPL28, MTMR6, IL2RG, MIR1193, SUMO1P1, TAFA5,
IFNLR1, RNASET2, ARL2-SNX15, KCNQ4, AP1M2, SOX6, PER2, LTO1, MIR4533, L1CAM, PCSK4, CNTN4-AS2, LOC100507472, SAFB2, LOC150776, NFKB1, PDE4B, PFN1, SLC5A9, ACAT2, CIB4, GP1BA, DNAH1, MIR5691, FAT4,
GATAD2A, BCL7A, SNRPD3, MYO7B, GPR143, CALML4, SNORD88C, PSMD1, CCDC180, LMO1, KCNK17, TCEAL4, DNASE1L3, STAT1, EMID1, SLC17A4, BBS2, ATP7B, KNL1, ASS1, MIR137HG, MAX, PDK2, BFAR, LINC00239,
MSL3, MAP2K5, HDGFL2, MIR4762, SORBS1, OR2A14, RNF24, LOC100505835, SCNN1D, GTF2I, HEY1, PRMT2IP, PRR16, CUBN, GRHPR, F3, ERG, PRELID1, PTPN11, SIX1, AP2M1, HNRNPA3, LOC100287010, BARD1, SLC12A8,
INMT-MINDY4, LAIR1, LOC100130899, NADSYN1, EPHB1, SMCO4, MMP17, RBPMS, RGS9, C7orf33, LOC646626, RBL1, PAX9, BCCIP, DLG2, LPO, DUS3L, NPEPL1, LAMC3, DEPP1, MIR26A2, OR6W1P, EPPIN, GFPT2, PCDHA6,
RASAL3, CXorf49B, MIR487B, STAT4, MANBA, MYT1L, DMTN, SLC9A4, HOXD1, NDUFA5, CEBPZ, KIAA1217, ASAP1, CYP4A11, CSF3R, CCR5, KCTD11, LUZP6, NFE2L3, MYO1C, SUOX, HNF1A, NCAM2, POLD4, APBB2,
KLHDC3, KRT8, MIR1250, DNAJC5G, MXRA7, SLC12A3, ETFB, BANF2, KLHL1, FBXL13, FGFRL1, FYTTD1, CX3CL1, OR10J3, PDGFRB, MICAL3, TEAD1, SBNO2, PMVK, KIF2A, LOC286190, CBX6, KCNB1, ARSI, INTS8,
ECSCR, LINC00269, DRC4, GRP, DLEU2, MARVELD3, IRAK4, PBK, SYN3, MYH6, SCARB1, KRT71, NEURL4, RPP30, ST3GAL1, KRT77, RIPK1, EIF3H, MYCN, LOC388813, MMD2, FNBP1, FIBIN, FRMD3, EIF2AK3,
PCSK9, SHBG, CEP192, MIR126, ATP4B, POLR2M, ARHGEF10, CACNA2D4, ARHGAP23, CORIN, MFF, BCL2, ABHD18, SRGAP1, GSDMA, POLR1E, LOC148696, IRF9, ADAP2, SLC7A8, AWAT1, LSR, SPINK4, DENND5B-AS1, HTR1E,
LOC100506469, KIAA0513, OR1Q1, CFAP95, CHKB, DDI2, MIR2276, CCDC197, STK32C, LCOR, GOLT1A, SMARCA4, CUX1, FBXO39, NTN5, SORBS2, CTSF, MIR30E, TECR, MIR22, BIK, NTN1, SMARCC2, GALNT2, SQLE,
SH3BP2, NFKBIZ, KRT36, CRYGD, PI4KA, R3HCC1L, SULT1E1, LINC00879, NIBAN1, SUPT3H, SYT12, REXO2, CEP290, HOMER1, MELTF, E2F5, ASIC1, RASGEF1A, LYRM2, MIR1305, DEFB106A, PPM1K, SCTR, LYLDT1, GNA14,
ENOSF1, MCUB, GNRH2, LRPPRC, BMP7, KLF11, SAMD5, TBC1D30, DNAH8, MSH3, PDHA2, LOC100506100, SLIT1, KHDRBS1, PSMC5, ACTA2, NLRP3, RNASEH2A, KDSR, SNORA12, ACOXL, MMP26, SNRPF, LCE6A, DLG5,
LYPD6B, NT5M, RBM8A, BMP6, RMST, HEY2, PSMA1, SCARA5, SIK3, CD244, TEX28, PTPRR, C10orf71, C9orf152, SLC35B3, HUS1, AKNA, CCNQ, UTP25, MIR3941, MARK2, ST13P4, SLFNL1-AS1, SIT1, MDN1,
PCNX1, RNF128, LPCAT4, LOC646743, SNORD5, LTB4R2, SUSD2, SCARNA15, GPR162, ATP1A4, CWF19L1, LRRTM1, CHST15, PPP1R27, RPS6KA3, MIR623, LAS1L, ISL2, NFASC, C2CD4A, ART3, HAX1, GMIP, NDFIP2-AS1, IFT172,
MXI1, PPHLN1, MRRF, C8G, PARP6, DNAJC25, STK31, CYFIP1, ARSJ, PTH2, SEZ6, CCDC116, SUCLA2, DCDC2B, AGAP11, DIMT1, CACNA1E, PTGER2, DNMBP-AS1, SELENOH, RUBCN, MIR3917, HIVEP3, CRISPLD2, ADPRM,
RNF138, TAFA1, MEIS1, MDFI, CALML5, HEPH, APEX2, ANK3, EPPIN-WFDC6, CRHR2, GBA1LP, CLDN25, MIR146A, ATP6V0A4, NOB1, COL10A1, SH3YL1, RAP1GAP2, IGFL4, HS3ST2, RPL35, SLC4A5, CTNNA2, PRSS55, CDS1,
SAP30L, MPST, DZIP1L, BCS1L, AMPH, LINC00332, CNTN5, ARHGEF3, POLR2G, NR5A1, MYB, MSRB3, STRADA, GATC, DIPK2B, CELF5, SEC31A, DET1, OPCML, PPP2R2B, DOCK1, FBXO28, MIR4742, CD200R1L, ITM2C,
MIR3605, IPO8, OR4X1, TBC1D5, AIFM2, SULT4A1, KCNMB1, INTS10, PPP1R9B, MIR1286, GH1, BMPER, JMJD1C, BAX, SELP, CTIF, SMC1A, EPHB2, NHEG1, OR7E24, BPIFC, OR9K2, DHRS4L1, MFAP4, PCSK2,
C5orf58, CXCR1, MARCHF7, ACSS2, APCDD1L, KDM5A, SLC1A2, INTS1, AQP2, MIR4326, CFAP276, FGF14-AS2, SERINC2, HID1, MYPN, HYPK, SCRIB, SLC25A27, PKDCC, MIR4278, ALYREF, LINC00544, ATXN2L, CALHM3, ELMOD3,
KALRN, DAAM1, HNRNPF, PANX1, CCDC175, MIR31HG, KCNH7, SOX5, GPN3, MSI2, MYG1, LCE4A, OR52D1, PPP1R14B, RAD51AP2, ZFTRAF1, CDC42EP1, FHIP2A, PPP2R2D, TBC1D10B, SSTR4, INTS6, PSD4, MIR548Q, PITPNM2,
SLAMF9, SNORD114-14, CCR9, SELENBP1, PIK3R1, GLIPR2, MLLT10, IL3, FES, SLC45A4, TATDN1, IQCN, SLC34A3, PKP4, SEMA6A, NECTIN1, OSBPL10, BTBD1, OSBPL5, ILKAP, LIN52, PDLIM5, TEKT3, CDC26, RNF215,
CKMT1A, LRRC61, TMEM266, SNORA9, DHRS1, ADRA2C, TAS2R60, RUBCNL, RASL11A, PTGDS, RCSD1, TEX10, STK38, AKIRIN1, SLC43A3, GNPTAB, CD84, C21orf58, FITM2, CPSF4, PLP2, GZMH, MMP2, DHFR2, SAT1,
MIR2113, EHMT1, CES4A, PUDP, KIF13A, LINC00536, PLP1, SERPINA4, BTD, SUV39H1, MAP2K3, GPRC5D, IFNL4, FAM180A, KCNK18, MRAS, ARCN1, MIR561, MLEC, NBEA, NFATC1, ITGB8, AGBL4, ADGRF5, HSDL2,
ENO3, ACYP1, HDC, DENND1B, ROBO4, CTCF, LOC729506, FAM181A-AS1, LINC00469, SEPHS1, FHL5, PAX8, ECM2, PIGG, CLIC5, GOLGA1, KLK8, MIR4518, STMP1, HAMP, MIR635, CORO1B, SACK1F, PRKACB, MIR638,
RMI1, CDKN3, TDRG1, SLC25A43, PCMT1, PRORP, MMRN2, RYK, GRIP1, ALK, NCKIPSD, SLC35A2, PPP2R1A, CCNG2, BCL2L10, CA4, COA5, TBC1D15, PHKA2-AS1, MYLK, PTPRE, SMYD1, OC90, FGF6, EFEMP2,
DMGDH, NOS2, FCN3, LOC389332, KATNIP, C5orf34, RGL2, PABIR3, ARMCX2, MIR3150B, LAPTM4A, PGC, CDK4, DHRS4, CDH9, OR51L1, CXCR5, SNRPB2, GNG10, MSMP, MTHFR, CD81, ST6GAL1, NEURL2, SLC36A2,
SLC35D2, POMGNT1, ABLIM1, ESRRG, SNED1, TCP11L2, SNORA38, CACNA1C, SLC9A8, RRAS, SLIRP, ENTREP3, BOP1, DUSP14, C12orf42, CCDC17, PGPEP1L, HADHB, MIPOL1, NAT14, OACYLP, ATXN7, ATF7IP, IQCF5, SOX4,
IGFBP7, PTPRO, PGM5, STAT5B, MED7, OR2A5, RASSF10, KLF6, OR10P1, NOX3, MIR100, FAM135B, PMPCA, HSD17B11, NKAIN3, RHBDD2, BAG3, EHBP1L1, STARD4-AS1, NBEAL2, SLC35E1, S100A10, ERBB4, ATOH7, SLC12A1,
ITPKB, BTN2A3P, CCNB1, OR51E1, LSM12, S100A5, CCDC157, MYBPHL, MEPE, MPDZ, MIR4254, PPME1, IRX5, HARS1, FAM228A, LOC100129316, OCLM, FAM20C, MT1A, AHCYL1, SNORD95, PUM3, MAT1A, MIR135A2, CNN2,
ITPRIPL2, C16orf86, ECEL1, PDE10A, BASP1, PKMYT1, NHERF2, PIK3R6, TEPSIN, TCHH, HACD4, OCLN, PHC3, PRSS35, LOC440600, MIR4714, MIR4757, CAPN3, LINC00310, LOC642846, TARS3, SLAMF8, RPL27A, KRT85, TAT,
KRABD3, RAC2, MIR490, MIR4698, DUSP1, LPL, SLC2A1, SRRM4, CSMD2, SNORD12, EXOSC9, NSFP1, AEBP1, SULT1C4, OSBPL11, DYRK1B, EXOC7, DNAJC22, ADAMTS2, PGAP2, PPP3CA-DT, CENPB, B3GNT6, ABCG4, FGL2,
HSD17B8, PHGR1, ABCC8, CALHM6, KRT8P41, SPNS2, SNRNP200, FAM81A, LOC285768, TBC1D2B, SPOCK1, CAVIN1, GM2A, LOC115110, KCNIP3, SSR4, MATN1-AS1, RNF13, GRHL2, MNS1, LEAP2, MIR3150A, PRSS50, ARHGEF1, ADAD1,
MIR639, CPB1, DPP10, MIR4306, PCDH11X, APRG1, EHD4, HERC1, MIR4255, DIS3L2, IL15, RIMS2, APOBEC1, EML3, MRPL42, PAICS, DLAT, MIR302B, MARK2P9, HTR3C, SAXO4, SLC16A5, GPR18, ICAM3, CFH,
IRS2, MPG, POGLUT1, NHS, CTPS1, SYNGR4, AVP, RAVER1, ALKBH2, GSTM1, LINC03122, AFDN, SLC4A3, TAMM41, MRPL54, NISCH, HSD17B14, KAT8, LINC02389, SLC3A1, METTL26, MIR4471, MIR548AA1, NR2C2, PLEKHA6,
REC8, RNU6ATAC, MPRIP, GAREM2, DNAH5, FOS, LOC340017, INAVA, MIR9-1HG, FPGT, MAP3K2, GORAB, BUD13, PIAS4, PTK2B, DENND4C, MEF2D, TEAD4, NOTCH2, BTNL2, AGXT2, PIP4K2B, DHX57, SHLD1, CYSLTR1,
C3orf70, LINC00942, ABHD17C, NACA4P, PSTPIP1, TBL1XR1, PITPNB, MIR5583-2, MIR760, FPGS, GTSF1L, OR8U8, POLE2, MTF1, MLXIPL, ROBO3, MIR5689, MIP, TAMALIN, MIR568, RACK1, LIMCH1, ACRBP, NAA11, MAP6,
IL6R, CCN2, HHIPL1, NICN1, COX6A1, ARPIN-AP3S2, LAMC2, ANKRD34B, FOXL1, KIFC1, MIR3138, BCYRN1, LINC00907, CNRIP1, PHF12, MIR208B, KLK4, MARCHF5, CCDC82, ASPHD1, AFAP1L1, RAI2, CACNA1I, ATM, OR3A3,
CCDC88B, CARD9, GATA2, ADGRG3, GID4, MZT2B, MIR1913, ELFN2, CHCHD4, ISL1, KCND2, CALU, DUOX2, LOC101448202, FAAP24, MTCH2, FLCN, CPLANE2, HRK, PXN, RGL1, LOC100130476, SMIM19, BBS12, ADGRD1,
LOC286359, SMARCD3, SLC29A1, CNTNAP1, ABHD14B, MIR4540, BUD31, ERCC4, GNL2, PID1, AANAT, SEPTIN11, RNF121, CCDC102B, IL18BP, NXF3, PRUNE1, CA3, DNASE1L1, OXLD1, TAPBPL, KPNA5, CCDC57, RFC1, SLC31A1,
PRKCSH, BCL11A, INPP1, SNORD124, RCE1, CSNK1D, KIAA1210, SLC35B1, MIR548AN, PHF21B, ITGA5, PPARG, KRT37, NR2F6, MRPL2, FHAD1, MIR5196, ILRUN, MIR767, SLC23A3, FAM171A2, RTEL1-TNFRSF6B, CHRFAM7A, SCLT1, PDE1C,
POLR2E, GIMAP8, ALS2, NSFL1C, ST7-AS2, POLR3B, ATP8B3, SLC17A6, RPA2, KIF26B, RP1, ELP2, SLC4A8, RHOBTB2, SHE, MIR662, ACSM4, PALS2, TCF7L2, MANEA, PPP1R15A, PTMS, MAGEB5, APOL6, MAP7D2,
COL12A1, PCDH9, KIF11, FOXG1, MIR30C1, IL15RA, MRPS6, METRN, POLR2B, PDCD4-AS1, CDCA3, DOK7, SUGT1P4-STRA6LP-CCDC180, ECHDC3, MAFB, MIR3918, MIR3618, OPRL1, METTL14, GYS2, PINX1, LOC100506207, MIR128-2, SUDS3, PCDHA2,
ARID4B, GLYAT, RNH1, EEF1D, SNORA11, MTREX, CDV3, CCDC141, MIR1245B, LENG9, FEZ2, PNRC2, CIB1, POSTN, SCIMP, MYLK3, PRIMA1, CHRM2, FLT1, SNORD9, INS, MIR559, RYR3, SPAG8, QRICH1,
P2RX5, GPAT2, DCAF10, RETSAT, HCG23, LACTB, LCE1F, FBXL22, KCNK5, FGFR2, CDYL2, KCNE3, MELK, KLHL12, GUCY1B1, SLC25A40, INCA1, BACE2, MFSD11, SOCS5, GRK6, SEC23IP, SLC35B4, EVX2, RNF216-IT1,
PNPLA8, RBM26, ADAM19, ARVCF, SLC17A8, RPRD1B, MIR548AL, ORC6, DCAF6, RYR1, ROPN1, MIR578, RTP3, PKM, SNORD116-3, ATXN2, TBX15, GPATCH2L, FAM209B, TARS2, SLC26A9, KNSTRN, PPM1M, PART1, RHPN1-AS1,
MIR3691, OR10D3, TET1, NEK3, GFAP, BRD4, METTL15, BCAS3, DPYD-AS1, PPP1CB, SLC25A4, BAG6, LOC100506497, MIAT, LINC00871, ACAP3, CDH5, MIR3664, FGD6, CELA1, TAF1, CLCF1, SV2B, PLOD1, RP9
